# Nucleolus

Organism: Homo sapiens
Source: Harmonizome dataset COMPARTMENTS Text-mining Protein Localization Evidence Scores 2025
Set type: cellular component
Association: protein-cellular component associations from automated text-mining of biomedical literature
Measurement: association by text-mining

A small, dense body one or more of which are present in the nucleus of eukaryotic cells. It is rich in RNA and protein, is not bounded by a limiting membrane, and is not seen during mitosis. Its prime function is the transcription of the nucleolar DNA into 45S ribosomal-precursor RNA, the processing of this RNA into 5.8S, 18S, and 28S components of ribosomal RNA, and the association of these components with 5S RNA and proteins synthesized outside the nucleolus. This association results in the formation of ribonucleoprotein precursors; these pass into the cytoplasm and mature into the 40S and 60S subunits of the ribosome. (Gene Ontology, GO_0005730)

Genes (1000):
FBL, POLI, NPM1, KRT7, TP53, UBTF, TNFRSF8, SYP, NCAM1, KRT20, CD34, CD5, MYC, KIT, RRN3, CD79A, CD99, CDC14A, MDM2, CD99L2, COIL, PAX5, BCL6, PAX8, ENO2,
CHGA, RPL11, CDKN2A, RPL5, DKC1, ALK, PTPRC, CD7, CD68, KRT5, BCL2, NOP58, EWSR1, NOLC1, SMARCB1, NOP56, FUT4, GNL3, CEACAM5, TRIM26, CD1E, NKX2-1, DNTT, XPO1, WT1,
H3-4, H3-5, H3-7, CALB2, CCND1, FUS, CD1B, TCOF1, SIRT7, LOC102723407, SIRT2, SOX10, WDR12, SRSF2, PPP1R9B, NHP2, ATM, AMACR, SDC1, LSM2, CR2, CDX2, CD2, BRAF, CD1C,
DDX56, H2BC21, CD19, GAPDH, CD4, PHGDH, NOP10, PCNA, BOP1, ESR1, PECAM1, TFE3, SNU13, CD1D, EXOSC10, TIA1, BPNT1, MYOG, NAPSA, ERBB2, PGR, MTOR, KRT19, MPO, CD38,
SIRT1, CTCF, POU5F1, POLR1E, CD8A, AKT1, CTNNB1, TERT, BRCA1, BYSL, HNRNPA1, CD22, PTEN, MTREX, CD33, EGFR, PDCD11, LMNB1, GNL2, GATA3, PIK3CA, H2AC20, TAF1A, H1-0, HEATR1,
TARDBP, KRT8, NMD3, SALL4, SMARCA4, POLR1F, UTP4, WRN, WRAP53, NUTM1, CASP3, CDK1, UTP18, SOX2, BAZ2A, MPHOSPH10, NANOG, GFAP, NOB1, ANPEP, TP63, SUMO1, CBX5, TOP1, PARP1,
TTF1, NONO, RRP9, TP53BP1, SENP3, TBP, DICER1, MYOD1, HSPA4, SIRT6, NAT10, H4C7, DIS3, PES1, NOP53, CALD1, MDN1, RPF2, PWP2, MYBBP1A, NOP2, GPC3, PIK3CG, TG, WDR43,
PIK3CB, CLSTN1, POLR2A, NOL6, CDK4, TAF1C, CD274, POLR1H, B3GAT1, CDK2, ANO1, ETV6, PRKDC, NRAS, CR1, EBNA1BP2, G3BP1, CHEK2, SURF6, TCHP, INS, RCL1, ATRX, IL3RA, UTP14A,
SIRT4, RIOK2, RPS19, IL6, CHEK1, HNRNPC, TAF1B, SMARCA5, CCNL2, POLR1D, RPS6, BMS1, RPL26, H2AX, SLCO6A1, DAXX, SRSF1, UTP20, LTV1, SIRT5, RAD52, PIWIL1, HDAC1, CENPA, EGF,
GTF3C1, MYCN, BRCA2, GTPBP4, PNO1, TGFB1, RRP12, RRS1, EP300, DROSHA, RAD51, POLR1G, DDX4, HNRNPDL, CD163, PIWIL4, ANXA5, SFPQ, UTP3, CDPF1, RRP7A, RPS14, EMG1, WDR74, LMNB2,
EIF4E, BRD4, KAT2B, UTP15, KRT18, SENP5, TNF, EZH2, USP36, ABL1, TLE1, JUN, DNAH8, NOP14, CD207, XRCC6, POLR2F, MITF, H2AZ1, LIN28A, TOP2A, HDAC9, MLH1, DHX15, LGALS4,
NF1, RBFOX3, NUP98, NXF1, TBL3, SUV39H1, PABPC1, UBE2I, RET, HNRNPA2B1, HNRNPU, RAD50, IRF4, RPL3, E2F1, TSR1, DNMT1, HSP90AA1, WDR18, SERPINA2, RAD21, NTRK3, POLR2H, HSP90AB1, CCNA2,
NOL11, EIF6, LBR, HIF1A, INSM1, CA9, FBXW7, KLF4, BAX, WDR75, WDR36, RPS3, STAT3, PUM3, XRCC5, SMARCA2, WDR3, AGO2, NSA2, AURKB, ZCCHC7, ESPL1, POLR2E, RRP8, LMNA,
POLR2L, MDM4, UTP6, ADAR, GTF3A, DDX52, SHQ1, CD44, SETX, GNL3L, CBX1, NKX3-1, CCNA1, PML, MYB, TRIM28, IL1B, DHX9, DUX4, KAT2A, BAZ1B, HDAC2, DDX3X, MDC1, MSH6,
XRN1, SOX11, CDK9, RPS26, DDX5, XRN2, FMR1, CCNB1, DNMT3A, LSG1, WDR46, PMS2, RPL22, HRAS, KHDRBS1, FCF1, TERF1, MSH2, PSPC1, POMC, TRIM24, FLT3, RARA, IDH1, MYH14,
HNRNPK, GPT, SMC5, IGF1, NFKB1, ALYREF, XRCC1, MUC1, ROS1, YY1, MUC6, PLK1, RUNX1, RUVBL2, SIRT3, BUD23, NOTCH1, EIF4G1, NOL12, NIP7, ARID1A, EPCAM, ASPSCR1, KRR1, MDFIC,
RPS20, TOP1MT, DIS3L, PAICS, GTF2B, DDX10, APEX1, NOL9, DDX18, MRTO4, RPS6KB1, TFPI, SMC3, SENP1, CDK6, HDAC3, H2BC1, NVL, KRT14, KMT2A, TCL1A, ELAVL1, GZMB, TENT4B, EMD,
PSAT1, PAPOLG, H2BC17, MEN1, PDGFRA, RUVBL1, RANGAP1, EXOSC9, TSC2, BDP1, TCL1B, EIF4A1, CBX3, UPF1, AGO4, RANBP2, MAPK3, H2BC5, PARN, CYCS, PAPOLA, H2BC3, H2BC11, STAT6, H2BW1,
H2BC12, IFNG, EIF4A3, RSL1D1, H2BC9, H2BC26, CREB1, KAT5, PAPOLB, RPL10A, H2BC15, RPS24, B2M, OLIG2, H2BC12L, CTCFL, DNAJB1, PABPN1, CDC5L, H2BW2, H2BK1, IGF2, H2BC18, GLB1, H2BC14,
FOS, FTSJ3, H2BC13, SETD2, RNF8, POU2AF1, CDKN1B, SATB2, YBX1, IFNA1, SSX2, CREBBP, DDX6, RRP15, DDX47, CDC20, DHX37, SRC, TOPBP1, AGO1, PHAX, LIN28B, ITGAX, EXOSC3, NUMA1,
EIF4A2, MAF1, TUT1, ERCC3, BCL2L1, NUFIP1, NTRK1, DDX49, SBDS, TNPO1, PGK1, BANF1, SLC6A4, POLR2C, SNRNP70, RBM8A, SUPT5H, TAF1D, TCEA1, FOXO1, NSUN5, HDAC8, IDH2, TEX10, BCR,
RB1, DDX17, GRWD1, FCGR1A, NSUN2, PDPN, EXOSC5, FN1, NUP153, EEF1A1, ZCCHC8, RUNX2, BDNF, ZNF569, DNMT3B, SENP6, PAX2, CSRP1, MECP2, EHMT2, TET2, PTHLH, RPL6, DDX1, RNF4,
USP7, SOX9, POLR2B, ITGAM, SMARCA1, PWP1, MATR3, RPS25, U2AF2, H1-2, TENT4A, RPL7, NES, ASZ1, AATF, VCP, SST, GSK3B, RIOK1, RBM7, DGCR8, JAG2, RPS15, MAPT, SOD1,
ZNF501, EML4, ZNF44, CHD7, PA2G4, HSPA8, CXCL8, EXOSC8, PTBP1, RPS27, TCEA2, SMAD4, RRP1B, RPL13A, CDKN2B, NAB2, RPS9, RPL23A, AIF1, ZNF629, CDK7, ZNF763, IL2, TUT4, TCEA3,
ZNF436, IL10, TDP1, NPM3, CD79B, DDX27, ANG, TOP2B, PRL, CDC73, NEDD8, POLR2I, NKX2-2, MCRS1, EIF2AK2, TRMT112, BIRC5, HMGA2, NUCB1, ADARB2, PIK3C3, RPS7, ILF3, SDHB, POLR2J,
GOLPH3, RECQL4, NF2, MAP2K1, TYR, RRM1, PIAS2, LAS1L, FTSJ1, RPL4, URB1, PGM1, CEBPZ, YAP1, POTEF, FOXO3, XPO5, NPM2, AURKA, THY1, RIPK2, CASP9, PARP2, FOXL2, RPL35A,
STK11, CENPB, SERPINA1, GADD45A, CAMTA1, H1-10, CDKN3, SENP7, SRY, POLR2K, MMP9, PRMT5, PTRH2, PDGFRB, PTGER4, FANCD2, MUC4, MYCL, XRCC4, ZNF444, FSCN1, SDHC, SMN1, SNAI1, FGFR1,
DIS3L2, DCP2, SUPT16H, TBL1X, CCL2, TRIM21, RELA, DDB1, PARG, RPP38, FEN1, POLR2G, IGF1R, H1-4, RPS23, POLR1B, GATA1, MB, SKP1, DDX39B, RBBP8, COMMD3-BMI1, TMC6, PRMT1, IFNA2,
VIM, IFNB1, CASP8, PAK1IP1, RPS5, RNF168, SPO11, SNCA, GNL1, SETDB1, CSF3, CDC27, CALM3, HNRNPM, ETV4, FGFR2, NUP214, CDC6, REC8, CCNB3, CAPN3, XPA, EXOSC6, CHD4, PROM1,
KMT2D, SUPT4H1, RPS10, MLF1, HUWE1, RPS2, STUB1, ERCC1, PSIP1, DEDD, EIF2S1, ATXN2, WEE1, NSMCE2, UCHL1, CD200, POLR2D, CCNT1, RBM14-RBM4, TSR2, RAN, APP, KPNA2, SUN1, NGDN,
MUC5AC, MUS81, SMC4, SSX1, CCND2, KDM1A, PHF6, SP100, KITLG, RO60, METTL3, LOC124905743, PSTPIP1, ENG, RRM2, JAK2, RCC1, RPS27A, RACK1, GNAS, RBM28, AMH, RPL29, SAFB, NOL7,
NUP62, MYOM2, ADA, HNRNPD, NIPBL, FCGR3B, CCND3, NGF, NIFK, ASPG, USP28, MACROH2A1, PRKAR1A, RPL7A, EXOSC4, ZNF395, MUC2, RPL8, SHH, EFL1, NOC4L, PAX3, TFRC, PDCD1, TKFC,
CALML3, LIF, CALML5, FGF4, STAT1, CALML6, EXOSC1, EEF2, CALML4, SUZ12, CUL1, ITGAE, IFNA17, HEATR3, UTP23, NLRP2B, CTLA4, MCL1, ERCC2, SETD1A, RIOX2, IL1A, FGF13, PKM, FGFR3,
RPS28, POLR3D, PPARG, PPP1CC, SRRM2, RPP25, RRP36, CENPC, RAD9A, ITGB3, TFIP11, MKI67, IGLL5, FXR1, BECN1, DEK, SRP19, EXO1, POLR3K, CXCR4, RECQL5, ESCO1, IFNA21, IFNA16, PUS7,
EIF4EBP1, DOT1L, RIGI, CD24, TAF1, IFNA6, IFNA7, IFNA13, IFNA5, PPAN-P2RY11, FGF7, NCBP1, IFNA10, FGF10, FGF5, SSRP1, BRD3, IFNA8, IFNA14, RPL38, ADCY10, CTSK, FGF8, FGF3, SQSTM1,
SMN2, UTP11, IFNA4, KDR, NOM1, RBIS, ADARB1, RPS6KB2, OGG1, SUPT6H, RBMX, RPL27, SLC2A1, ERCC6, EGR1, HOXA9, NOL8, ASXL1, TIAL1, SRCAP, PUS1, FGF9, RNF2, HNRNPH1, PBRM1,
TFEB, DYRK3, DCP1A, LEF1, STAT5B, TAF15, HBZ, RPLP0, RPS8, ETS1, DES, MGMT, PIH1D1, GAR1, EXOSC2, NME2, GAST, FGF17, NOL10, CEBPA, CYP19A1, CXCL13, MLLT3, ZUP1, ZCCHC4,
SART3, PPP1CB, HPRT1, SRP9, RIOX1, H2AZ2, NCOA2, MTDH, TRRAP, PELP1, TINF2, KMT5C, CENPS-CORT, RUNX1T1, ERBB3, ING1, EXOSC7, FGF18, WAPL, U2AF1, ITGB1, GEMIN2, DHX36, WDR5, RECQL,
RPS11, CAPRIN1, RPL27A, PAX6, SNRPN, FGF6, PSME3, KDM2A, SYCP3, PTGS2, NSD2, LYAR, AMN, APTX, MAK16, SPOP, ETS2, TLR4, RTEL1, EIF2AK3, EIF4B, FGF20, IL4, RPTOR, CSF2,
RPS27L, LSM1, SRSF3, MBNL1, FGF22, RPP40, GLE1, SRP68, CHIA, CHD1, FOXA1, PPARGC1A, RPL19, FGF16, ESR2, CPEB1, UBQLN2, MMP2, NFKBIA, ESCO2, UCMA, POP5, DBF4, MMUT, STN1

Link: http://amigo.geneontology.org/amigo/term/GO:0005730
